GO term: positive regulation of toll-like receptor 3 signaling pathway
Species: Canis lupus familiaris
Database: Gene Ontology annotations
Description: Any process that activates or increases the frequency, rate, or extent of toll-like receptor 3 signaling pathway.
Identifier: GO:0034141
Synonyms: positive regulation of TLR3 signaling pathway; positive regulation of toll-like receptor 3 signalling pathway
Parent terms: is a regulation of toll-like receptor 3 signaling pathway; is a positive regulation of pattern recognition receptor signaling pathway; is a positive regulation of intracellular signal transduction
Regulates: positively regulates toll-like receptor 3 signaling pathway
Aspect: biological process
Evidence codes: IEA electronic annotation

Genes annotated directly: involved in, IEA (4):
PTPN22, F2RL1, TRIM3, WDFY1
